HAND2 (heart and neural crest derivatives expressed 2)
Homo sapiens, ChIP-Atlas target genes

Method: ChIP-seq peaks within 5 kb of the transcription start site, averaged over public experiments; at most 1,000 genes are listed

Genes ranked by mean peak score (999):
TMEM101, CBFA2T2, CHRNA3, TOB1, CLVS1, METTL24, FAM163B, RUNX1T1, SSNA1, ANAPC2, REP15, LFNG, CERK, RIMS3, JDP2, SMLR1, MLLT11, CDC42SE1, MFAP4, ANK3, PRCD, IGFBPL1, ACTA2, PCDH8, DYNLT1,
CDRT15L2, BDNF, TNFRSF19, LRRC43, ADCYAP1R1, ACOT11, TRIOBP, PDZRN3, SCRG1, PWWP3A, ARC, TMX4, TXNRD1, NES, PSMD6, RMDN3, ZBTB18, GPER1, KIF6, OLFML3, NRXN1, ELAVL4, SMARCD2, WFIKKN2, MYLIP,
MYL4, ADAP1, SYTL3, B3GNT3, KCNIP1, FYN, GCNT2, AKNAD1, PARP9, DTX3L, SLC6A2, HMCN2, NFIB, PCGF1, LBX2, CHN1, TNNT2, NCR2, SNRNP35, ADRB3, RFTN1, LPGAT1, TPCN1, KCNN3, GPBAR1,
ETAA1, NUMA1, LRTOMT, DYTN, SLA, BCL11B, LY6E, SMTNL2, BAIAP2, MYADM, KAZN, FRG2C, DDX1, ID2, TIAM2, SECTM1, CD248, LIMA1, TP73, SERPINB8, PLEKHA6, INKA2, TPM1, AP2A2, IFI44,
RORC, NFE2L1, PXYLP1, ENDOG, FNIP2, MAP2, COLQ, ANKDD1B, CD9, TMEM59, SEMA5B, MGP, POPDC2, ADAMTS8, CHD7, IGFBP5, MRPL34, DDA1, ABHD8, NAV2, TRDMT1, TMEM91, PELI2, ARID3B, SYNE3,
SHMT2, ZNF687, ZNF423, APOLD1, ALPK2, ATP1A3, TSHR, RUNDC3A, RARB, PDIA6, ACVR1, COX6B2, NET1, RP1L1, UGP2, DLC1, ATOH8, POFUT1, PLAGL2, PKDCC, GARIN5B, RALGDS, DENND5B, TNNI1, CSRP1,
THSD7A, SP7, TCF4, DERL1, CDH7, MGARP, FRZB, MTRNR2L1, SLC12A3, TM6SF2, GAB2, MTRNR2L2, MSH3, DHFR, OPRM1, GRK5, OST4, LRCOL1, LRIG3, CUEDC1, SATB1, SHD, SCAMP4, ADAT3, MAPK8IP1,
PLA2G12B, IQCF6, DOC2B, GPRIN3, ABHD2, RARA, SVEP1, BOD1L2, SEPTIN9, KLHDC8A, RPP25L, CYP2W1, DCT, NOCT, ASB2, NHLH1, MYOG, FAM47E, FAM47E-STBD1, PHTF1, SLC44A3, CIBAR1, LMO4, RAPGEF5, SLAMF8,
LDB3, ADAMTSL2, IGF2BP3, DIS3L, APBA1, PPP2R2C, TMEM244, SULF2, KLF9, APLNR, TMEM190, CAPN10, SYNPO, CRISPLD1, LPAR5, TMEM238, XXYLT1, RIMBP2, NHLH2, P2RY6, MTRNR2L8, LAMB1, CKAP4, SMAD5, CCDC167,
DST, MDK, CDK6, CPZ, EPS8L3, SLC25A45, FRMD8, KCNK2, LIX1, PRL, KCTD7, MRPL58, TESPA1, MGAT5, CRYBG3, CYTH3, CFAP20, OBI1, CRABP2, GOLGA7B, SHF, RAB30, AHCYL2, NUBP1, ECSIT,
SETD7, EPHX2, DCTN1, ACE, DHX8, GGACT, BTBD17, TUBE1, FAM229B, ANTXR1, LOC102724265, NPR2, FRG2, CEP250, GNAS, HS3ST4, SELENOS, DOK7, TSPAN11, SUSD2, ABCA4, CCDC196, PAK1, RAB27B, ZMYM2,
RFX8, TLX2, DUX4, FBXO22, RASGRP3, PAQR6, CSRNP1, LDLRAD4, LOC283710, SPATS1, IFI16, CYP51A1, SRRM3, ZNF484, GLCE, SYBU, PLSCR5, B3GNT2, SEPTIN11, HNMT, RBP4, TTYH2, PEX5, RUNX1, BCAR3,
HSDL2, ST3GAL6, HGS, ARL16, CYB561, WDR82, VSIG8, SPPL2C, REC114, DAB2IP, GMIP, NUMBL, KCNJ8, BDKRB1, DPYSL5, CD79A, ARHGEF1, SRGN, SPATC1L, FAM107B, GPIHBP1, CEP85L, CCDC68, DGLUCY, CDH24,
LRRC15, MUC4, AMOTL1, MRGPRE, ARHGEF3, FIGN, CACNB2, PLAC1, RBM17, NRP1, WASF3, SSTR5, BRD4, KIF1A, MYCN, CDON, TRAF7, RAB26, SLC22A8, GNB5, CD276, QPRT, UNC45A, RBM20, HDDC3,
CRTC2, TUB, PNPLA1, ACTC1, PIAS3, GK2, IRAK1BP1, EVPL, C14orf93, CLGN, ZMAT4, AKT1, PPIF, CD63, THY1, BLCAP, HPCAL1, TIGD5, EEF1D, FGF1, STARD10, RGS3, GNG8, RNF34, CRY1,
BCL7A, FHL2, TSKU, STRA6, PGM5, INMT, DRD2, ZBTB46, FLRT3, CHST6, ANO3, COX4I2, SKP2, LMBRD2, NBN, MRPL17, TTLL2, KRTAP10-5, KIF5C, COLEC11, UNC13C, B3GALT2, TMEM86B, PPARGC1A, CHST8,
LIMK1, PNO1, LINGO3, DDC, PAQR8, PAPOLB, SCN8A, ABLIM1, LIMS2, CNGA3, NRSN1, TAX1BP1, KIAA0319, ID1, CASK, MRPL27, EME1, BAZ2B, DMBT1, CLCN3, SLC22A23, SKA2, PRR11, KCNJ6, RHBDF2,
CAPG, RASA4, CFLAR, CILP, MEF2D, TRIL, BSDC1, ATF1, MYT1L, CORO2A, MAP1B, MOB4, MBNL2, MNT, OSBPL5, FGF19, MPRIP, C11orf96, CCDC88B, SPHK1, TMEM184A, RASA4B, ALMS1, GRAMD4, SACM1L,
CTIF, JUNB, SMYD3, OMD, CCL26, ITPRIP, BLOC1S5, BAMBI, COX7A2L, DLL3, TMEM235, NTN3, ST6GALNAC2, FGFR1, ANTKMT, RFX4, RIIAD1, CELF3, EYS, GNB3, PACSIN3, RBFOX2, WNT5B, NNT, TCIRG1,
PSTPIP1, MCC, NCOR2, AFF3, DCTN3, DBH, GNA15, OLFM1, BCAN, CCDC33, ABCA12, MOB1A, GGT5, FLJ44635, SPATA4, FAM13A, CDH12, CLASP2, KCNH2, SSH1, MIOX, ADM2, GPR19, PHLDB2, PSCA,
VASH2, HS3ST5, SMYD1, ITGAV, COL23A1, SHC1, FLAD1, CKS1B, E2F1, ZNF521, MTF2, XKR7, TMEM222, CHRNB4, GRIP1, LOXL1, FBXO7, VIP, HACL2, HSPA13, SRRM4, NNAT, SH3TC2, PTCHD4, FZD2,
HABP2, TTC21B, C15orf62, NT5C, KLF7, CHST15, SOWAHA, PLXNA2, SGCE, SPOCK2, CRB1, PPP2R5C, PMEL, CDK2, MEGF6, MXRA7, DLEU7, RGS8, RD3, CRHR1, P3H2, SRSF7, TMT1A, GMPPA, MYO18A,
TLE3, PSMC6, FEZF2, LRRC42, IFT25, SLC28A1, SEC22B, GIPR, TSPAN18, ATIC, RASD1, UTRN, ISLR, TLE4, LRRC2, PIM3, GJC2, ATF7IP, ST7, NRG1, CRYGN, CNBD2, OAZ2, FBRSL1, IL26,
BHLHE22, C9orf153, PVALEF, LMTK1, TSC22D4, NYAP1, XRCC2, CAMKK1, WNT10A, RHBG, HES6, OTUD5, TWF2, PPM1M, DGKB, FAM110A, CD74, ANGPT1, LYST, KRTAP10-12, PRRT4, KCNE3, SVOPL, MAP4, ESR2,
NCS1, GALNT15, TPRKB, ZNF326, GNAI2, HMHB1, PSME3IP1, TAPBPL, ATP2B3, VASN, PKM, TMEM130, SERPINB1, PHLDB3, SEZ6, CORO2B, CDAN1, LDHA, MAD2L1BP, GTPBP6, GARIN4, CLTC, PTPN3, DUSP26, TRIM55,
PYGO1, UPP2, TP53I3, MVP, GADD45GIP1, SPTBN5, ZNF185, STAG2, SCHIP1, TAS2R1, LMNA, SPOP, SOX5, FKBP5, GRIK4, TBL2, SERTAD4, COLEC12, CDC14B, LHX3, MC4R, EPHA1, TMEM169, PECR, ZNF449,
BAHCC1, SETD5, GET4, MBIP, KIAA1217, SLC15A3, SSR3, ZNF491, SLC8A1, VOPP1, LAYN, PHOX2A, WTAP, SOD2, LRRN4, TBCC, BICRAL, ABCD2, MAPK10, ZNF609, MRPL38, SDK1, ABR, CALM2, PPP1R14A,
CHD2, KRT81, LZTS1, CEP126, ANGPTL5, PLCH2, NFAM1, HRK, TSPAN32, C11orf21, TMEM204, SMIM29, FMN1, SPEGNB, AFAP1, NEK6, GRWD1, SLC35D1, ANKRD18B, STARD13, DNAH2, GCGR, PRODH, LOC102724788, CNKSR3,
CBX8, TSHZ3, PRG2, MARK4, GLCCI1, BACH2, CRMP1, IL11RA, LDB1, IL21R, MYZAP, GCOM1, THBD, DPH3P1, RAPGEF1, RPS26, H4C4, CREBL2, KCNK15, PRSS55, CFAP46, KRTAP10-4, CTBP2, PPP3CA, PCOLCE,
KANK3, AMER3, TMEM45B, FAM89A, DNAJB8, GBA1, RTL9, RPL12, LRSAM1, L1CAM, BRWD1, CYTH1, NAP1L3, FAM133A, SLC1A7, FLNC, MREG, GALNT14, ROBO2, BTBD2, CHRNA9, COL1A1, KMT2A, TMOD1, DNAJB2,
WWP2, PAMR1, PLXNA4, PHIP, DNAJC1, KCNT2, ANK1, ELK3, ANKRD40, TPSD1, VPS36, CDC42EP3, SLC37A3, NRTN, HES1, SPEG, PHB1, DOCK9, RBL1, NUF2, HOXC6, HOXC4, GAS1, LINGO1, MID1,
CBX5, PPP1R3C, COIL, BSG, LY86, PRPH, GABPB2, MEIS3, SART3, ISCU, CDH4, EMILIN1, ATXN7L1, LINC03041, FBXW7, SACS, MPP4, NFATC4, SLC60A2, RAPGEF2, BCL11A, NDST1, SMOC1, AFF2, PCNX1,
MYRIP, ADAM12, NAGLU, MSRB2, ANK2, PHOX2B, PRXL2A, BCAT2, ATXN7, PPP6R1, NHSL2, RBMX, HPCA, SPZ1, MEMO1, GRN, SYT15, LGSN, ESYT1, CPLX2, INTS2, KRTAP3-2, SEC16B, DIABLO, BIN1,
CXCL12, WIPF1, CCDC88A, SCOC, SEC14L1, GALNT16, MAP3K9, RMDN2, SPAG9, COA7, ASF1A, PCBD1, DLG2, ADNP, KRT19, ELAVL2, ZEB2, LRRC18, CYP27C1, YPEL2, ARID5A, SLAIN1, GPR68, CBFA2T3, RPP25,
RBMS3, KIZ, TMEM177, ENOX1, CITED1, PARM1, SLC10A4, MAP3K2, VAV3, NUAK1, RCOR2, ARNT, EDNRB, TEX44, ZNF451, SLC47A1, ZNF76, ESRRG, DPY19L4, SYNGR4, NCALD, TDP1, STARD7, EFCAB11, CPEB1,
SH3GLB2, PCBP4, CKM, MCHR1, PCID2, CUL4A, UBL4B, RBP3, ARHGAP24, MYO1C, IL18BP, LRRC37A3, FBXO31, BCL9L, NPHP1, FAM228B, NPPA, IRF2BP2, CCNI, RBFOX3, CHPT1, ASS1, SRGAP3, YJU2, USP32,
CD1D, MTERF2, NHSL3, PDE4D, FAM219A, DNAI1, MAGI3, LMO7, C12orf42, ANO6, RWDD1, RPL10A, CCR6, ABCC8, SLC35B1, PRSS41, MMP15, ATF3, ABL1, CCPG1, PIERCE2, MAP1LC3B, TM2D1, NEUROG3, TIMM50,
MYO1B, CGN, GLIPR1L2, MXD1, DRC8, PALMD, LOC102724488, TMEM17, STRADA, HDGF, SP2, DDX20, GEM, ZNF48, HTR3A, SYT4, TNFAIP2, FMNL1, KLHL12, CDH5, LIG3, GADD45A, CIMAP1C, PHGR1, DISP2,
DRGX, TMEM229B, PUSL1, ACAP3, TCF12, RUBCN, RBBP5, ABCA5, TOM1L1, CLCN5, BEGAIN, NRCAM, RXRA, DYRK3, TMEM131L, BCL9, MYL11, TRAF5, PTPRN2, PGF, JAKMIP2, SLIT3, ODC1, INTS1, ARHGAP28,
LRIT2, PRDM8, PDRG1, SEPTIN1, PLCB1, ARRDC4, MAN1C1, BAALC, SH3D19, POF1B, HSPA12A, ZNF385D, SCG2, SMIM30, SLC4A8, ITPR2, SRL, SPIN4, POLRMT, SNTB2, MRPL33, RAG1, SREBF2, PFN4
